Organism: Homo sapiens
Source: miEAA, miRBase Seed family mature

microRNAs (2):
hsa-miR-4633-3p, hsa-miR-6500-5p

microRNA set: GGAGCUA
